microRNA set: SEPT5
Species: Homo sapiens
Database: miEAA, NPInter mature

microRNAs (30):
hsa-miR-1202, hsa-miR-128-3p, hsa-miR-191-3p, hsa-miR-216b-5p, hsa-miR-2277-3p, hsa-miR-27b-3p, hsa-miR-29a-3p, hsa-miR-29b-2-5p, hsa-miR-29c-3p, hsa-miR-3202, hsa-miR-323b-3p, hsa-miR-33b-3p, hsa-miR-34a-3p, hsa-miR-34c-3p, hsa-miR-371a-3p, hsa-miR-412-3p, hsa-miR-4273, hsa-miR-4279, hsa-miR-4287, hsa-miR-449a, hsa-miR-449b-3p, hsa-miR-485-3p, hsa-miR-516a-3p, hsa-miR-517-5p, hsa-miR-517b-3p,
hsa-miR-517c-3p, hsa-miR-631, hsa-miR-642a-5p, hsa-miR-7-2-3p, hsa-miR-767-3p
